Phenylalanine, tyrosine and tryptophan biosynthesis
Saccharomyces cerevisiae, YeastEnrichr library KEGG 2019

Set type: genes taking part in a curated pathway

Genes (17):
TRP2, ARO3, TYR1, TRP5, PHA2, AAT2, TRP1, ARO1, ARO8, ARO7, HIS5, AAT1, ARO9, TRP3, TRP4, ARO4, ARO2
